YBX1
Homo sapiens, miEAA, miRTarBase mature

microRNAs (26):
hsa-miR-20a-5p, hsa-miR-16-5p, hsa-miR-1537-3p, hsa-miR-106b-5p, hsa-miR-6831-3p, hsa-miR-25-3p, hsa-miR-6744-5p, hsa-miR-1307-3p, hsa-miR-4451, hsa-miR-149-5p, hsa-miR-34a-5p, hsa-miR-484, hsa-miR-935, hsa-miR-382-5p, hsa-miR-379-5p, hsa-miR-3529-5p, hsa-miR-605-5p, hsa-miR-615-3p, hsa-miR-1292-5p, hsa-miR-6832-5p, hsa-miR-744-5p, hsa-miR-8069, hsa-miR-137-3p, hsa-miR-1296-5p, hsa-miR-4650-3p,
hsa-miR-124-3p
